Developmental regression
Homo sapiens, DisGeNET, all sources

UMLS: C1836830
Class: Disease or Syndrome

Score 0.3 or more (7):
- CACNA1B (calcium voltage-gated channel subunit alpha1 B)
- UBTF (upstream binding transcription factor)
- NUP214 (nucleoporin 214)
- ST3GAL5 (ST3 beta-galactoside alpha-2,3-sialyltransferase 5)
- ADPRS (ADP-ribosylserine hydrolase)
- PCYT2 (phosphate cytidylyltransferase 2, ethanolamine)
- SLC5A6 (solute carrier family 5 member 6)

Score 0.1 to 0.3 (319):
MECP2, CACNA1A, ARSA, FOLR1, SZT2, KCTD7, BOLA3, AARS1, ACOX1, ADAR, AGA, AHCY, ABCD1, FAS, ASPA, ATP6V1A, ATP7A, BMPR1A, BRAF, C4A, CAD, CHD2, LYST, TPP1, CLN5,
CLTC, CCR1, CTNNB1, CYP27A1, DARS1, DDB2, DNM1, DNMT3A, ECHS1, EEF1A2, EIF2B1, ELN, EP300, CLN8, EPRS1, ERCC2, ERCC3, ERCC4, ERCC5, FGF12, FOXG1, FTL, GABRB1, GABRB2, GABRD,
GABRG2, GALC, GBA1, GCDH, GFAP, GLA, GM2A, GNAO1, GNB1, GRIN2B, GRIN2D, MSH6, GTF2I, HSD17B10, HTT, HEXA, HLA-B, HNRNPH2, IL10, IL12A, KCNA1, KCNA2, KCNB1, KCNC1, KRAS,
LIMK1, EPCAM, MEFV, MLH1, MSH2, MT-ATP6, MT-CO1, MT-CO2, MT-CO3, MT-ND1, MT-ND2, MT-ND3, MT-ND4, MT-ND5, MT-ND6, MT-TF, MT-TH, MT-TK, MT-TL1, MT-TQ, MT-TS1, MT-TS2, MT-TV, MT-TW, NAGA,
NAGLU, NDP, NDUFB8, NDUFS1, NDUFS2, NDUFV1, NDUFS4, NDUFV2, NEUROD2, NOTCH3, NTRK2, PEX1, PEX6, PEX7, PEX10, PEX12, PEX13, PEX14, PHYH, PIGA, PIK3CA, PMS1, PMS2, POLG, PPP3CA,
PSAP, PTEN, PEX19, PEX2, PEX5, RANBP2, RFC2, RPS20, SCN1A, SCN1B, SCN2A, SCN3A, SCN8A, SCN9A, SDHA, SDHB, SDHD, SGSH, ST3GAL3, SLC1A2, SLC2A3, SLC6A1, SON, SPTAN1, STAT4,
CDKL5, STXBP1, SURF1, TBCD, TBCE, TGFBR2, TK2, TLR4, TTPA, TUFM, TYROBP, CLIP2, WFS1, XPA, XPC, YWHAG, AAAS, AP3B2, KLRC4, PLA2G6, PEX3, CASK, CDK13, PEX11B, SYNGAP1,
SYNJ1, SGPL1, EIF2B4, EIF2B3, EIF2B2, EIF2B5, BAZ1B, PIGQ, AIFM1, NRXN1, PEX16, PMPCB, GABBR2, GTF2IRD1, SCO2, IRX5, TUBB4A, SLC30A9, SLC9A6, DEAF1, RNASEH2A, FARS2, CNPY3, CPLX1, POLR3A,
ERLIN2, TREX1, PNKP, NTNG1, CNKSR2, TRAK1, FAN1, IQSEC2, CIC, RHOBTB2, ARHGEF9, VPS13A, PLCB1, AGTPBP1, SYNE1, ADNP, ETHE1, SLC39A14, NUP62, FRRS1L, NDUFAF3, SAMHD1, SIN3A, PARS2, NECAP1,
AUTS2, ZBTB20, HIBCH, BSCL2, TBL2, CYFIP2, MLH3, COQ2, ANKRD11, GMPPA, TRAPPC12, GLRX5, PIGP, MBTPS2, ACTL6B, PIGT, TRAPPC2L, WWOX, ERAP1, ADA2, TREM2, CLN6, TMLHE, SLC29A3, ACER3,
PEX26, VAC14, NAXD, NGLY1, LMBRD1, COQ8A, PDSS2, TBC1D24, SLC12A5, PCDH19, HACE1, KCNT1, GUF1, TRAPPC11, IFIH1, IRF2BPL, SEMA4A, ARV1, NMNAT1, MRPS34, FA2H, GNPTAB, CARS2, RNASEH2B, ROGDI,
NARS2, SLC25A22, UBA5, L2HGDH, DHDDS, NAA15, COASY, CLPB, TRIM8, ISCA1, ADGRV1, RNASEH2C, COA8, GFM2, COG8, SERAC1, PIGY, LYRM7, MTRFR, TBCK, STX1B, NUS1, EARS2, NAXE, TANGO2,
DNAJC19, NDUFAF6, IL23R, SIK1, AFG2A, ARX, IBA57, PHACTR1, EBF3, SLC13A5, SLC25A42, SUMF1, UBAC2, KCNT2, HCN1, NDUFS7, CISD2, SDHAF1, IL12A-AS1

Score below 0.1, mostly text-mined (7):
- CDKN2A (cyclin dependent kinase inhibitor 2A)
- CCR5 (C-C motif chemokine receptor 5)
- COX4I1 (cytochrome c oxidase subunit 4I1)
- CX3CR1 (C-X3-C motif chemokine receptor 1)
- MRC1 (mannose receptor C-type 1)
- NCAM1 (neural cell adhesion molecule 1)
- NGF (nerve growth factor)
